FLI1 (part 1 of 3)
Homo sapiens, Harmonizome dataset ChEA Transcription Factor Targets

Fli-1 proto-oncogene, ETS transcription factor. This gene encodes a transcription factor containing an ETS DNA-binding domain. The gene can undergo a t(11;22)(q24;q12) translocation with the Ewing sarcoma gene on chromosome 22, which results in a fusion gene that is present in the majority of Ewing sarcoma cases. An acute lymphoblastic leukemia-associated t(4;11)(q21;q23) translocation involving this gene has also been identified. Alternative splicing results in multiple transcript variants. [provided by RefSeq, Aug 2012] (NCBI Entrez Gene Database, 2313)

Link: http://www.ncbi.nlm.nih.gov/gene/2313
Set type: transcription factor
Association: target gene-transcription factor associations from low-throughput or high-throughput transcription factor functional studies
Measurement: association by data aggregation

Genes (6712):
LFNG, CLASRP, MRPL49, ADAM8, LINC00575, UBTD1, ADGRE4P, BAD, EIF4A1, ERG, AK1, HTRA2, EBI3, ACOX2, IQGAP2, DHRS7, SPEN-AS1, COQ8B, LOC284412, EEIG2, ADD3, TCTN2, PFDN5, TERC, RPIA,
CHD1L, LYPD6B, ERN1, LDLRAD4, RNASEH1, RTF2, MIR23A, RRM1, UBE2D3, IRAK2, NFIC, USP8, SMIM29, NAA11, NFKBIL1, PPP1R18, STAT5B, CHMP4B, MCM7, IFNAR1, BICDL1, LOC100289511, RFC2, SLC30A7, CYP2W1,
ZNF718, PGBD4, RAVER1, SLC18A1, RAB1A, RPL21, YWHAG, SLC25A3, ANTKMT, BNIP2, SRBD1, SH3RF3, ZNF570, DMWD, DUSP22, MMAA, TXLNB, APCDD1L, AIMP1, PRELID3B, SCRN3, ORMDL3, CAPNS1, B3GNT3, STIM1,
TPM4, DNTTIP1, ZBTB21, POLA1, ECE1, COX10, PAGR1, EEF1AKMT1, CES3, TUBB7P, KLHL23, ASXL2, CNGB3, ZNHIT6, CILK1, PRSS22, RDM1, TAF1A, GP1BA, PNMA8A, SRD5A3, IER2, PSMD12, CCAR2, PAK3,
U2AF1L4, DHRS2, TRIM35, ZC3H10, DNAJB12, TM9SF3, UBE2R2, KHDRBS1, CCDC150, FCGR2A, FRG1BP, DTNB, VIRMA, UBLCP1, HEY1, LSM10, ZNF774, SLFN12, NEAT1, RNF180, SNX3, AKIRIN2, TBC1D14, CASK, SNX29,
S100P, ZNF252P-AS1, MAP3K13, AKAP7, CFAP58, CA13, MAPK14, OGA, POLE, LAPTM5, LOC100294362, PEX39, AQP7P1, AFTPH, TCP10L3, KLK8, ZNF449, GATA4, CTSC, MRGPRE, PARVB, DNMT1, MRPS26, STXBP1, POT1,
LIPT2, SNORD15A, AIG1, LOC340074, LPP, NDUFS8, NOL12, GDAP2, RAB35, ZC4H2, ATF6, SHANK3, MIR646HG, SUMO1P1, C19orf44, ENTPD4, ARHGAP18, HSPB9, LRRC45, TRIM11, OR10G2, AP1G1, SLC17A4, DNAJC12, LRCH4,
OBSCN, SLC25A29, PLEKHA4, EED, FKBP4, RHOBTB1, STAT1, SH3PXD2B, PPP2R5A, ZNF266, TMEM168, PAICS, PIK3R6, NUCLEOLIN, NSFL1C, ACOT11, TMED10, PITPNB, MSH6, PLEKHF2, POLR2F, XPO7, LONP2, ATP2A2, TMEM132B,
GOSR2, STRN3, PHTF2, UBE2J2, SLC1A7, COL20A1, RMI2, TTK, FYN, CSPP1, ZSWIM3, RPL23A, OSBPL10, LPAR5, ZC3HC1, BAK1, NBEAL2, LPO, CREB1, EIF2S3, TLR2, CFLAR, CNST, UST, ZNF200,
ZRSR2P1, KIF26B, SELL, PPCDC, SVOPL, CHST13, ATF4, MIR130A, SLC17A9, ARL6, CTCF, SIGLEC5, BNIP3L, FLJ36000, CALR3, CNIH1, SERPINB9, AGRN, YKT6, SNORD35B, FRG2C, HSPG2, ALS2CL, CFAP263, AKR1B10,
CASP8, KCNU1, ZNF251, XXYLT1, ZNF846, ALDOA, AFF4, PIGO, NUP50, TASOR2, WWOX, DOK7, TFAP4, HIGD2B, UBA7, VIPAS39, MIR339, PKIG, ZDHHC6, GSTO1, SYNRG, TMEM68, DNAAF1, MAP2K3, ETFB,
DLEU2, AAR2, ARHGAP45, SSR4, SPTLC1, COMMD7, KSR1, SYF2, SH3RF1, CLTA, CDH23, NOL4, RHOT1, CR2, KIFAP3, H4C16, LIPC, CAPN12, TOMM5, RELCH, CD33, SLC29A3, SCARB1, TEAD3, SERINC5,
CDCA5, TNK1, SRSF9, CAPN13, EPRS1, SELENOS, CBX7, ZNF585B, RSAD1, PIK3C3, CST3, RPL37A, RAD9A, RNU6ATAC, TGS1, DPY19L4, UTP6, ANAPC16, DNAH9, ZNF431, RNMT, NCAPG, KCTD16, UBL5, FLJ45079,
CCDC69, TUBB4B, SSRP1, UTP25, RRP15, SVIP, OSTM1, TSR3, GAB2, GABPA, DNM2, BCOR, CSRP1, ALKBH4, APTX, EIF2B2, FCRLB, TOMM6, RASGRP3, PIGL, GOLT1B, RPRML, CSNK1D, RIMBP3, MACROH2A1,
MAN1B1, TMEM106B, ARIH2OS, CCDC137, ARPC1A, POLR1G, HOMER2, RINT1, AOX1, ITGB2, LTB4R, RNF168, MYO1D, H2BC8, NEK4, FASTKD2, ATP4A, IL2RB, MORN5, FNTB, TTI1, URGCP, TUT7, FOS, TSPAN16,
LYAR, GMNN, VPS33B, MFN2, DCP2, KLF6, RALGAPB, INTS2, CYB561D2, WASH3P, TBX1, CACNB4, VPS33A, MOSPD3, KCNK12, EXT1, RWDD2B, NLGN1, CDK11A, STARD4, COX17, ADIPOQ, MAPK8IP3, SMN1, MYLK3,
CATIP, GARS1, ARID1B, GHRL, LOC652276, TMEM86A, SLC30A5, MTRF1L, AHSA2P, HDAC11, CAPZA2, BCORL1, VPS37B, CHORDC1, ERCC1, MLKL, USP37, AP1G2, CFAP53, PCIF1, BFAR, CDYL2, IRAK3, PEMT, SERINC3,
POLE3, ADAM10, TLCD4, RAB5A, CDH12, DYRK1A, EPS8L3, RTTN, CXCL2, PRKCB, SSBP2, LOC399815, VMA12, GPR88, STAT6, UBAC2, CNBP, CHMP1A, CYP2F1, STRN4, STK24, COPA, BMP2K, IVNS1ABP, MVB12B,
CMKLR2, LOC100130987, ALG8, PKD2L2, NDUFB6, SEC22B, DNAJC14, ARF1, ODF2, UNK, MIR632, MLN, IFNA5, EFCAB3, CDC27, ARHGEF15, CASP7, OTUD4, STMP1, ANKRD54, CHERP, SURF2, IDH3B, GORAB, SHANK2,
CLDN10, SH3GL1, ZNF165, ARHGAP19, EML2, TMEM184B, SNX27, ZNF252P, NGDN, KIRREL1, CRAMP1, ARB2A, RDH16, CIPC, MRPL34, MBD5, TBL1XR1, DNAJA3, COPS2, GSN, HLCS, OR4C46, TOPBP1, LRRC47, GPR68,
MSL1, EIF3G, LOC81691, WFIKKN2, SFI1, MEMO1, EZH2, SFR1, LOC148696, ETV1, ARHGAP22, ZC3H12C, LCMT1, TLR1, FYRD1, ZC3H11A, RIPPLY3, PTPRR, CFAP298, PPP2R3B, OCLN, GRID1, PKM, FAM110C, IFT57,
PFN1P2, SERPINB2, NAIF1, TIGD6, GLIPR2, PDCL, DNAJB14, DCAKD, ATP1A3, LBH, SLAMF9, CTSD, RPS6KB1, SGTA, MAD1L1, RNFT2, TSSC4, TSC22D4, ZNF444, NBR1, GTF2F1, SDHC, KLF7, BUB1, RNF20,
ZBTB8A, PACRG, ZNF667, DIO3, DLEU7, HDAC4, FBXW7, NRAS, GNLY, ACKR5, CSTF1, ZFYVE27, SRP54, ZHX3, CCDC3, CEP192, YWHAE, ARRB2, DDX27, PSMD8, C1orf105, SIN3B, SLC34A3, PLSCR1, CIC,
INTS6, PSPC1, MTMR4, NXPE1, GPAT3, ATP5MK, RAB17, CHD9, PLAU, IFNE, LPIN2, CPA6, MARCKSL1, PSMC5, COLEC12, ZNF707, LASP1, HELQ, PIK3CG, SLC35B4, ANKRD24, NUBP2, PAOX, LGALSL, GRIN2D,
COX14, GGT5, CADM2, JUNB, CD19, SNUPN, PLAC8, CST8, LUZP6, ERBB2, HHEX, HNRNPA1L2, RAB14, SNRPB, SIRT5, ZMAT3, GJB7, SLCO2B1, MEX3C, SLC4A1, ARHGEF17, LRRC75A, ZNF23, TMCC1, NUDT1,
PRMT7, MYLK2, EFCC1, PLIN2, RPTOR, JMJD4, LRBA, SLTM, ZWINT, GUK1, IRF5, AFMID, TESC, WDR36, PRSS30P, SKIC8, MIR182, CYRIB, TUT1, ANKRD50, HNRNPA3P1, CMPK2, ZNF248, GLO1, CDK14,
RPL4, MRPS15, ARL6IP5, SERPINB1, SP1, ARPC4, MTUS2, PGM2, PIGT, ATPAF1, ZNF420, PECAM1, CNOT9, NFE2L3, NAT14, MYOM1, MAFA, DNAJB6, TOGARAM2, ZNF324B, C19orf12, RAB7A, NEURL3, CEACAM21, IGSF10,
SLC29A2, ANKRD13C, CCNL1, POU2F1, LGI2, GNG8, EPSTI1, NUDT13, DEDD, NOB1, ATXN7L1, NUDT14, CAGE1, HERPUD2, PPIH, STMN3, BUD13, PTBP1, MBP, B3GNT7, DCPS, MPZL3, SECISBP2L, BAHCC1, VAMP5,
ZSCAN32, RAB33B, LONP1, RHBDF2, TIMMDC1, EDC4, STIM2, DPEP2, TRAPPC1, OTULINL, RSBN1, TRIT1, RPL38, SUCLG2, GRM6, GYG1, SLC33A1, SIRPA, CAMKMT, CMTR2, ACSF3, NOD2, RFX1, TMPRSS9, NRSN2,
RBM12, LRSAM1, ZNF717, ZNF160, LRP10, UFSP2, ATG4C, SLFN14, YTHDF3, EZH1, PPP6R1, PNN, ATP5MC2, HEATR5A, COMMD4, MIA3, CFAP20, GPATCH11, LOC100268168, XPO1, VAMP7, NME8, LRP5L, MIB2, MANBA,
RYBP, SACK1A, MRPS27, BIN3, IFFO2, TMEM176B, RFX8, GAB3, KLHDC10, ZMYM5, TRMT61B, MLLT11, TMEM38A, DPH3, SMIM14, CENPC, PDCD6IP, ANKH, EMP1, RABGEF1, PTHLH, NHERF1, HEATR5B, ZNF429, PPP2R5E,
KANSL1, TBC1D21, COTL1, CSTF2, NACA, PDE11A, NAGK, ANKRD44, LRRC41, ZNF704, SENP5, PRF1, DORIP1, EPS15L1, SNAPC2, ARPC2, DIS3L2, TRMO, ERICH1, HERC1, MRPS16, MYCL, EEF2K, ERCC3, ATXN2,
IFT70B, XRN2, C16orf54, EVA1C, KCNQ1, GALT, HINT2, ENOX2, STXBP5, BAGE3, MTIF2, RASGRP4, BLM, CACNB1, POLRMT, CTTN, CDK17, USP11, DCAF11, ZNF599, GLTPD2, ABCA5, BICDL3P, HSPA4, ZFR,
CD3E, FAM149B1, SSB, NPHP4, TNC, GGNBP2, MRPS18A, NENF, ABHD18, SCRT2, GADD45B, KLRK1, PMFBP1, NMS, GALNT1, TM7SF3, TCEAL9, JAGN1, APCDD1, BCAN, MYO7A, CDH4, MS4A4A, SHOX, GLRX3,
SLA, ST7-AS2, ZNF3, KRCC1, AGBL5, SNORA24, SHPK, HNRNPD, PTPN22, MMP28, BTF3, ABCG8, NR4A3, PSMD2, TUBA4A, DYNLT2B, MARS2, RPS6KL1, ARHGAP17, GPR137B, IVD, RAB23, SNX30, WDR26, HARS1,
TULP1, PSMC6, LOC102288414, RARG, MBOAT7, RSL1D1, LCTL, OR7E91P, CHST6, PTGS1, PTCH1, DKK3, FAM78A, MPRIP, OPCML, PDE12, CCNJ, FADD, CD36, KIAA0232, GPATCH4, ZNF705A, HIVEP2, H3C8, PPME1,
PTGR3, MRGBP, NID1, HTATIP2, ABCF3, ZNF268, DROSHA, CINP, FAT1, PGAM2, TULP4, MAN1C1, TTC17, PAIP1, XIRP1, EXOSC4, ZCCHC24, GRPEL1, SLC6A9, SYK, ESR2, SEC14L3, DDX42, EIF2B4, EIF6,
EHHADH, TSPAN32, TEP1, ITPR1, CEP19, PTPN7, POGZ, CALCRL, CLP1, LINC02915, C1QTNF6, TSGA10, LRRC20, HTT, GRAP, PYROXD1, MXD1, RBM33, STAMBP, SLC22A8, SPATA1, SCUBE1, HIBCH, SYS1, FGD6,
SLIT3, UBOX5, TRIB3, KMT5A, NME1, SCAND1, NEDD9, FUCA1, LTV1, IGFBP4, TOR1AIP1, USP32, SNX9, SUPT4H1, SUPT3H, FCF1, TMEM121, VPS26C, BANF1, COG4, SURF6, MIR762, TMEM150C, MED18, HSBP1,
ZDHHC14, CEL, CCPG1, KCTD10, PLEKHA8P1, TSNAX-DISC1, SPICE1, NSRP1, SF3B1, TJP3, FAM53B, MTFP1, FBXO4, COPS7A, RPS6KA2, LPAL2, UBR4, TBC1D30, ZNF518A, RNASE1, EIF2B5, PMPCA, H2BC4, MORN3, SRP9,
VSTM2A, GTF2H3, SNCB, UBXN6, IRS2, EGLN2, DMAC2L, BTNL2, TAF3, RBAK, POP5, RALB, CFAP161, CCT7, KLHL9, UBA3, POLL, ELP6, DPEP1, ANKRD40CL, EVI2A, ZNF542P, ATRN, C1RL, ZNF814,
DGCR6, ASB3, B4GALT7, BTBD9, NDUFA7, SNX8, VENTX, MMP24, ZNF408, F2R, PFDN2, MRPL52, SLC36A2, TIPARP, GALK2, GTF3C6, KPNA5, ZNF497, CEP44, NLGN4X, TTC32, PTEN, OPA3, ZNF221, CCDC63,
RAD1, ARF3, RAB32, SEC23B, CTU1, MYO1H, ZFP91-CNTF, PLCB3, KCNMA1, ADAM29, MUC1, LRRC27, RIPOR2, GNB5, RAB5C, ASB8, FLI1, FKBP1AP1, LOC93622, PTK2B, EIF2AK3, RAB8A, CCSER2, KLF17, ITPKB,
UBE2Q2, PSMF1, RAB3IL1, SEC13, SLC25A20, MYO5A, ADCK2, ITM2C, THRB, SGO1, ZNF329, RDH10, JOSD1, INO80C, AACS, HERC4, SKP1, ADPRM, ABCC10, LOC146481, LCMT2, RFTN1, MRPS33, MALAT1, FBXO31,
WDR73, ASNS, LRTOMT, HLA-DOB, MDH1, THOC1, NTMT1, STON2, RUSF1, GCH1, THRA, CLASP1, METTL6, NIPSNAP1, UQCC3, KREMEN1, INHBB, TMEM63A, TMEM154, DEPDC5, ADI1, SLC44A2, ATF3, CLN5, AS3MT,
TRAPPC12, ZNF410, ABT1, WDR54, ITGB1, TMEM229B, CES1P1, STX18, PTPN1, SYCE2, EFTUD2, DCUN1D3, FAP, PVT1, MED29, CITED2, SGO2, SDHAF1, ID3, SNORD17, SBNO2, CABP1, NPY4R, ZFP14, CLN8,
ZNF592, SEMA4D, DUS2, DTD1, PAX1, RARS1, CCNH, ZBTB9, TXLNA, RPS23, SSC4D, FAM174A, LARP7, PODXL, PSMD6, ZSCAN16, RPL26L1, DDX11, NUB1, TRIM36, ARL14EP, IER3IP1, MYO18A, GHRLOS, H2BC13,
BAZ2A, BCL7C, KRABD2, STK10, RAB11A, SCMH1, UPB1, NAA38, TMEM231, SAG, BLOC1S1, TBC1D31, NGLY1, SCAMP2, TRMU, BBIP1, SAMD15, RAB29, TGFBRAP1, MATCAP2, UGGT1, NCAPD2, CARS1, IL31RA, COQ3,
UCA1, ERC1, SAMD1, EEF1G, RAC1, EDEM3, TTC9, KIFC2, P2RY13, TGDS, ZBTB16, HPN, SFTPB, EXOC6B, SLC7A7, NFKBID, SNORD43, GARIN5A, TMEM39A, PAQR4, GTF3A, MUL1, GAL3ST4, INTS12, EIF3I,
LOC100505767, TBC1D22A, DNAAF2, ZNF174, SMUG1, FSTL4, PRMT2IP, HROB, AAMP, NPRL2, RPS5, LBR, ELMOD2, FBXO33, TMEM98, NUF2, COX4I1, DENND2D, PRMT9, PKDCC, GNG2, GFER, SLCO3A1, UBR1, RRAS,
ARIH1, IL16, VWA8, KISS1, ZFC3H1, ZSCAN5A, ATAD3A, GP5, DDX21, XTBD1, ADAMTS4, ATP6V1F, DET1, TXNL4B, TUSC3, HELZ, CCT5, RPL28, LIPH, OPA1, CFAP251, CROCCP2, ACSL6, GPAA1, TATDN2,
NUDT22, PCDH12, TARS1, GSK3B, NDUFAF1, SERPINE2, EBAG9, GRK5, CTDNEP1, SEMA5A, PRR14, RECK, NUAK2, ISY1, SLC14A2, AMOTL1, ARHGEF18, FGFBP1, SPATS2L, GBX2, PROSER3, SMARCA2, SOD2, PITRM1, CMTM6,
ZNF132, TSC1, PRLHR, CTBP2, RMDN1, KIN, GOSR1, GCC2, MAPKBP1, OTOF, TRMT1, IL21R, POC5, CRKL, TDRP, CPT1A, SIN3A, ACKR2, RFX3, ZMYM6, RPA2, KRT76, ALG11, EFCAB11, FAM24B,
LINC03040, LZTS2, IKZF4, SMOX, TRIM48, ZBTB35, EXOC6, CHMP3, WNT9A, MRGPRG-AS1, PRH1, CELF1, C15orf40, LINC00115, CDH22, ALG13, NUDT21, SYVN1, GZF1, SMARCD3, ERLIN1, FGFBP2, LDLR, YJU2, PCNA,
RNF216, BCDIN3D, DIS3, TMEM176A, SLC17A7, EAF1, GATAD1, AKR1B1, STARD3, PDPK1, CHMP5, ARFIP1, MIR345, BORCS7, FDXACB1, TRIM13, APOBR, PNKP, WAS, DDIT4, NUBP1, METTL22, GPRIN1, PENK, PSAT1,
DYNC1H1, CD55, PLB1, MLEC, CD52, AP3S1, SNAP29, TGFB1, POLM, BOC, ALOX15B, ZNF576, MUC4, THAP6, TNKS, RBM7, RASSF1, MBOAT1, ABCB5, FAAH, ERC2, GFPT2, PDCD6, LSM2, STK40,
RIOK3, SH3BP2, SLC38A11, LMF1, GLRX2, RUNX1, TRPM5, FNDC3B, TCERG1L, DALRD3, RPL32, ZNF875, KNL1, ADGB, LIMK2, TM9SF4, RSPH1, PURB, TMF1, TMSB4X, SMARCD2, ZSCAN22, PPP1R9A, DNAAF11, QTMAN,
RUFY1, INSIG1, SPSB4, ATP5PO, ZNF487, G3BP1, CANX, CZIB, ZNF597, GTF2F2, CLPTM1L, RBM17, MS4A8, GYS1, NR1D1, PIP4K2B, ORC2, PRR29, SLC25A51, ING2, HSP90AB1, MPDU1, KDM5A, OR4D9, SNORD32A,
FMNL1, SKP2, ZNF12, FHOD1, CYTH2, BMS1, TTC38, HEY2, TM2D2, ERGIC1, VCF1, SLC9A8, ZBTB17, SGMS1, RHBG, HSPBP1, MAB21L3, CFL1, HLA-A, CDC5L, ZNF324, MDN1, ZNF609, ORMDL1, IER3,
ELP3, STK32B, NOMO1, FOXN2, C11orf97, ZNF77, HMGXB3, KLHL36, AKAP8L, MFN1, ZNF605, TMEM79, CALML5, NLRP1, ZNF740, VPS13B, ZC3HAV1, PAG1, RAP2A, ETF1, GINM1, ATM, AMDHD1, SBDSP1, MMD,
TIFAB, GSE1, CEP250, PIGH, GJA4, MAP3K6, TNFRSF10C, ITPRIPL1, PEX16, KCNJ12, ING1, ZNF227, RBMS1, B4GALT1, ARHGEF3, ZNF276, C2orf68, CFAP70, DUSP10, HINFP, SNRPE, IZUMO1, TCF15, FZD2, SLC25A16,
GLB1, XBP1, MARCHF6, RTN2, PODNL1, XRCC4, ZFP62, ITGB5, MCAT, NSL1, BMP8B, DAB1, CRYL1, PHLDA2, MIR9-1, NANP, ZFP36, ZNF700, DENND6A, PRKD2, CFL1P1, CDCP1, PIK3R2, MICU1, INSIG2,
LEKR1, GLIS1, DEPDC1B, KANK1, PTRH2, OSR1, ERCC6L2, MTMR9, ANKRD42, CHCHD3, DNAJC5B, CCDC59, IRF8, BCS1L, ELL, MFSD8, RHOB, VSTM2L, PI16, STAB2, EIF3F, ARPC5L, CCDC12, AMZ2, SEPHS2,
NECAP2, AGK, MCM3AP, HMOX2, RAB43, MAP1LC3B, MIDN, TAF6L, FOXI2, TCP10L, ARHGEF4, ZNF606, ODAD4, SIKE1, NEIL1, POM121, CPAP, PGGHG, PLA2G6, ARFGAP2, OR2T8, CACNA1B, PEAR1, ARID2, GINS3,
OPRD1, U2AF2, HSCB, EZR, SLC23A2, IER5, SLC50A1, BZW1, PDXDC1, SNF8, CREB3, CFAP97D1, ZCCHC7, SLC35D4, DUSP4, CTDSP2, SEPTIN6, TCP1, POLQ, DGKD, GATB, KRT1, SRRM2, SRSF6, CFAP61,
CHST11, ICA1, C19orf25, ZC3H8, BOD1L1, CEP95, GORASP2, SFSWAP, CPSF7, POLG, CDC123, METAP2, MINPP1, PRDX5, NPFF, CLPP, BAG4, OSBPL7, ADRA2A, ZNF638, EXTL2, FBXO32, FGF18, MYO19, SPRED1,
SMARCAL1, SETD5, AKR1E2, SNX1, TFAP2E, STRN, TMEM67, PRDX3, EME2, RBM39, SPSB3, CLEC12B, LCN9, MAGOH, ZFYVE28, CD9, GSDMA, HCFC1, DAZAP2, UBAP2L, CRK, SDHAF3, CCDC184, CRNKL1, TFB2M,
TPMT, ELOF1, SDHAP2, RXRA, CYP24A1, ABCA4, ARHGAP39, OGG1, WDR70, ZNF549, ZFYVE19, TMEM135, TYROBP, MIR597, ATG16L1, SHISA5, CLIC4, MIR146A, CENPM, CDK19, GIMAP6, SYCE3, PPIL1, BCL2L13, SMIM5,
ATP2B2, OR2C1, PTTG1, SRCAP, SPACA3, OXSR1, IMP3, SEPTIN2, ZDHHC4, ESPNP, GNAL, MISP, CXCL17, ERCC6L2-AS1, TCP11L2, ARHGAP30, UBE2M, NIBAN3, LOC284798, ZNRF4, KIF23, GRSF1, PTPN14, BORCS8-MEF2B, ESCO1,
LGALS7, SART3, ITGAV, TSC2, PUS10, CD74, TESPA1, SLC35F5, CDV3, SSPOP, IGFBP5, NKG7, KIZ, TMEM14B, MIR133A2, MYLK, FLOT1, ZKSCAN8, SCUBE2, CDKN1A, DDX49, CCL16, KARS1, AKT1S1, ZNHIT2,
CPLANE2, POLR2G, FAM50B, PTPN18, EXOC1, ICMT, SART1, TMED3, DAND5, ZFP91, MRPS18C, USP4, SEPTIN9, MICALL2, MIR423, YTHDC1, AP1M2, CHN2, EIF3A, COA1, VAMP2, BANP, DLGAP1, NUP58, USE1,
BIRC2, GPSM3, SLU7, MANBAL, ARHGAP8, DLST, EFHC1, NGRN, ZNF773, TRAPPC6B, FBRSL1, FUT4, EPB41L4A, AKTIP, GPI, SLC35C1, RAD21, KDM4B, ERCC5, ACTA2, MITD1, ADAM12, PPDPF, PPP1CB, IL4R,
MICOS10, AFAP1L1, CHPF, ZDHHC16, PCOTH, TBC1D10C, ANAPC13, FBXO15, DRGX, RAB2A, KIF9, DBNDD1, ABCB9, ORC3, SH2D1B, MYF6, MIR30D, SFPQ, RPS27, KATNIP, PIGP, CERK, CARD8, PTPN6, CD2BP2,
GSX2, DFFB, OR4E2, OXR1, TRIM63, TMX1, TM9SF1, MED31, POLH, S100PBP, SLC9D1, HIRA, STK36, BTG4, TAS2R41, ELK1, C8orf58, H2BP2, CDK13, NCOA4, MPPE1, CNR2, FNBP1, POLR3A, ELOVL6,
EIF3L, SEC24C, MCTP1, DRC8, STK17A, COG8, MSI1, POU2AF1, RBSN, PLCXD1, TMEM175, M6PR, FEM1A, SH2D4B, GNE, P2RX3, ORC4, CCL19, VPS52, IFT38, RPL31, RNU11, MAS1, ZNF559, XCR1,
ERH, H3-3B, MESD, APOE, CCZ1B, FBN3, TMEM41A, CFAP57, TESK1, KMT2A, LUC7L, VMP1, AP3M1, GLCE, LYRM2, ISG20, TSR1, NDUFB9, NAV2, PLD4, MACF1, DPYSL2, MTG2, ZNF460, DDB1,
USPL1, USP1, FBXW4, DNM3, KLF9, CXXC4, WASH2P, DTHD1, SEC23IP, AZGP1, GMFG, STOML1, BLOC1S4, PDCD7, ZNF319, TOX4, THTPA, RYR3, SLC1A4, GALNT7, TEX2, GALNT17, LOC646471, ITPRID2, USP36,
EGR3, FZD7, TMEM14A, SYNJ2BP, TNIK, RPL12, GSTO2, EMC9, GSTZ1, DHRSX, MIER1, SYNE2, RGS14, FBXO38, LINC00467, TMUB2, ANKRD30BL, PRTN3, SPATA31C1, LGALS2, PRKAR1A, CXCR2, SDAD1, ALOX5AP, PRR5,
HTR1E, SLC25A46, PPIF, CABIN1, HPVC1, AADAT, PGF, RYR1, RAB2B, TMEM129, IL2, TRAPPC8, RCAN3, ZNF569, DNAJC6, WDR3, ZBTB1, WDR74, ZNHIT3, SLC35E2A, PDE2A, NLRP5, FAM197Y2, ATP6V1G2, NLRC3,
CPN1, IL7, NTRK3, DSCC1, WSB1, TKT, NFKBIE, AP2A2, RNF25, GJB2, ZNF18, NAGLU, F10, HERC2, VPS37C, SH3BGRL3, LRFN3, GNA15, LHFPL4, SLC66A1LP, NAA50, EXD2, PIK3AP1, CLUH, TDP2,
ATP5MG, BEND7, SMTN, ASMT, POLR2A, GPR142, C1orf116, ERI2, LSM8, PIP4P2, AP4M1, CBLC, HEXIM2, OLFM3, ZNF230, APBB2, RELT, SIGLEC8, TMEM258, MAP3K2, CREG2, ZNF155, BTF3L4, VPS36, PABIR1,
EOGT, TMEM234, ABRACL, DHX37, LAMB3, MPV17, NCOR2, MELTF, TTC1, PREB, DLL4, TMED2, PNMA2, CDK5RAP1, LPCAT2, LTBR, POMP, CHD2, LRRC1, GLT6D1, SLC37A2, TBC1D23, ADAM1A, LYSMD1, DPAGT1,
IPPK, PINX1, ARID1A, SPG11, OR6A2, VPS13D, CTNNBIP1, ANO10, AGPAT5, RCOR1, TMTC1, RBPMS2, NFYC, KCNF1, PDIK1L, OPLAH, HMGCS1, WDCP, MNT, TSKS, ZBTB41, XPO5, ZGRF1, NDEL1, SYNE1,
SPTBN1, LMOD1, GPR108, KLC4, LAPTM4A, EXOSC1, ATP5MF, TVP23B, ACTR6, REXO1L2P, RNF121, IFIH1, NBN, TMEM260, URB1-DT, PDE1B, CSDE1, PPP6R3, MCEE, MED4, UMODL1, RGS6, PPCS, C8orf48, TGM2,
ZNF184, GSAP, ZNF397, ZNF805, PLAAT5, FXYD5, PAF1, H4C2, TAB1, SEPTIN8, VPS4B, UBQLN1, S100Z, IRF1, DERA, SCAF11, SSH1, SHPRH, SLC25A45, MAGI2, XKR6, HEMK2, PAPPA, LOC90784, PREX1,
NDUFS2, NUFIP2, CLEC5A, CSTPP1, PIGW, NSUN3, CCDC127, DHRS7B, NCOA7, ATP13A2, PAQR7, ILDR1, H3C6, CHCHD2, IL21, NOTCH1, SRPRA, RESF1, IDE, C6orf89, SERTAD1, P3H1, EIF4A2, TMEM187, ANTXRL,
CCDC51, MTA2, FBRS, CXorf38, CACNA1C, LILRB3, PSMA6, RNF34, LAPTM4B, CENPO, CAMK2B, GPBP1L1, PLEKHG1, SNORD83B, MRPL3, ORAI1, LYPLAL1, FBXL7, EVPL, FBXL17, FTSJ3, ALDH9A1, ST14, ARMC5, KSR2,
ZFP3, RPL10A, AHSA1, CCDC93, HEATR1, PPIL2, VPS72, TMEM62, PRKCSH, ARHGEF39, SLC8A2, C6orf118, IFT27, ADSL, PRKAR2B, RAB4A, CHST15, OSCP1, MYG1, ATP5F1C, ZNHIT1, RPS11, SLFN12L, POP4, EIF3B,
SOX12, RBM45, SCML1, FBXO22, SAMM50, CDK15, MTA1, SUPT5H, ZC3H15, PIP5K1B, PHETA2, FAM167B, SMG9, RXRB, IL15RA, RBP2, INS-IGF2, CEP295, DOT1L, WNK2, TRMT11, GANC, MNS1, GPR107, TPRG1L,
MAP3K8, SLC15A4, DMAC2, SLC38A10, CSTF2T, BLOC1S6, TMEM43, MBD1, PDLIM7, ENPP5, SULT1B1, ALOX12, PCTP, CD7, EMG1, CD4, ADAT3, RNF40, SDHB, PALM, ACTN4, RBBP5, SLC29A1, RPS6KA5, OR4A5
